GO term: negative regulation of phospholipase C-activating G protein-coupled receptor signaling pathway
Species: Macaca mulatta
Database: Gene Ontology annotations
Description: Any process that stops, prevents or reduces the frequency, rate or extent of phospholipase C-activating G protein-coupled receptor signaling pathway.
Identifier: GO:1900737
Synonyms: down regulation of G protein signaling, coupled to IP3 second messenger (phospholipase C activating); down regulation of G protein signalling, coupled to IP3 second messenger (phospholipase C activating); down regulation of G-protein coupled receptor signaling pathway coupled to IP3 second messenger; down regulation of G-protein signaling, coupled to IP3 second messenger (phospholipase C activating); down regulation of G-protein signalling, coupled to IP3 second messenger (phospholipase C activating); down regulation of phospholipase C-activating G-protein coupled receptor signaling pathway
Parent terms: is a negative regulation of G protein-coupled receptor signaling pathway; is a regulation of phospholipase C-activating G protein-coupled receptor signaling pathway
Regulates: negatively regulates phospholipase C-activating G protein-coupled receptor signaling pathway
Aspect: biological process
Evidence codes: IEA electronic annotation

Genes annotated directly (1):
- INPP5A (inositol polyphosphate-5-phosphatase A): involved in, IEA
